positive regulation of lymphocyte activation
Homo sapiens, Gene Ontology annotations

Any process that activates or increases the frequency, rate or extent of lymphocyte activation.

Identifier: GO:0051251
Synonyms: up regulation of lymphocyte activation; up-regulation of lymphocyte activation; upregulation of lymphocyte activation
Parent terms: is a positive regulation of leukocyte activation; is a regulation of lymphocyte activation
Regulates: positively regulates lymphocyte activation
Child terms with annotated genes: lymphocyte costimulation (35); positive regulation of natural killer cell activation (16); positive regulation of lymphocyte differentiation (114); positive regulation of lymphocyte proliferation (117); positive regulation of T cell activation (224); positive regulation of B cell activation (64)
Aspect: biological process
Evidence codes: IDA direct assay; IEA electronic annotation

Genes annotated directly (3):
- BCL6 (BCL6 transcription repressor): involved in, IEA
- CLEC7A (C-type lectin domain containing 7A): involved in, IDA (occurs in dendritic cell) PMID:19358895
- IL6 (interleukin 6): involved in, IEA

Further genes annotated to more specific terms (283):
VSIR, SIRPA, SMARCA2, CCL19, LCK, IL15, PBRM1, SIRPG, FOXO3, ZMIZ1, CCDC88B, TYROBP, FOXP3, YWHAG, HLA-DOA, THY1, LEP, TIRAP, MAD2L2, AP3B1, NOD2, IL23R, CD4, PCK1, MDK,
IL21, SHLD1, ZAP70, CHRNB2, CLCF1, CD5, HLA-G, ICOSLG, IL6ST, PYCARD, CD160, RUNX3, TNIP2, LGALS9, SPI1, INPP5D, PTPN11, IL23A, CSK, KAT5, TNFSF4, CYRIB, SMARCE1, SOX12, CD6,
MPL, ICOS, MIR21, MMP14, IL13, SHH, PRKCZ, NFKBID, CCL5, IL4I1, FCRL3, JAK2, MLH1, CR1, RASGRP1, SHLD2, HLA-DQA1, ACTL6B, TNFRSF14, NCK1, CARD11, NKAP, HLA-DRB4, HLA-DRA, HLA-DQB2,
TRAF6, ARID1B, HLA-DQA2, PRKDC, NCK2, AGER, ZP4, BRD4, PTPN6, XBP1, SMARCC1, PAXIP1, ANXA1, CD80, GPR183, ZBTB1, FGF10, FCGR3A, IGF2, CCR7, CD28, IL12B, VCAM1, HLA-DOB, AMBRA1,
TP53BP1, PNP, VAV3, EPO, IL7, AKIRIN2, CD320, TNFRSF4, RAG1, MEF2C, SRC, HLA-DRB5, IHH, AKT1, FYN, DPP4, FLT3LG, KMT5C, XCL1, PPP3CA, SMARCD1, HLA-A, ZBTB7B, BRD7, IL2,
EBI3, SMARCB1, IL1B, AXL, CLECL1, CD81, MAP3K8, ZNF335, CD276, MTOR, SASH3, CAV1, MIR130A, SMARCA4, PRLR, TFRC, HAVCR2, HLA-E, KLHL22, SOCS5, EPHB2, BMI1, FLOT2, ARID1A, HMGB1,
CD86, IRS2, TGFBR2, CBFB, ZBTB16, VAV1, CD70, XRCC6, DOCK8, CD74, CD40LG, ACTL6A, TNFSF13B, DDRGK1, FCHO1, PHF10, BTK, IL12A, SMARCC2, IL2RG, TCF3, TNFSF9, ACTB, CD47, BRD2,
ABL1, ABL2, MALT1, SMARCD2, TACR1, B2M, IL7R, RHOA, LILRB4, KLRK1, PIK3R6, SLAMF1, GAS6, HLA-DMA, RHOH, HMCES, HLA-DRB1, CD274, KLHL25, GLI2, ZP3, NR5A2, HLA-DPA1, TNFSF11, KMT5B,
IL18, PCID2, HSPH1, TMIGD2, BCL2, RASAL3, GPR65, CD55, PRKCQ, CCL21, PIK3CD, HLA-DRB3, AIF1, SOX4, IL1A, OPA1, SLC7A1, NFATC2, TESPA1, ADAM8, GLI3, CD209, EP300, TNFRSF13C, CCL2,
SHLD3, MSH2, MIF, YES1, IL10, LILRB2, PDPK1, SOCS1, IGF1, TYK2, DUSP10, HHLA2, CD24, CD27, CD1D, CD38, CD3E, FADD, LYN, TLR9, SYK, HLA-DPB1, NCKAP1L, IL12RB1, IL5,
SOX13, IL36B, PMS2, RARA, HLA-DQB1, TNFSF13, GATA3, HLA-DMB, IL2RA, IL12RB2, CCR2, VNN1, PRKAA1, SIRPB1, NFKBIZ, TGFB1, TNFSF14, HSPD1, FBXO38, PTPRC, RIF1, ARID2, SMARCD3, MIR30B, SART1,
SH3KBP1, NLRP3, IL4, LEF1, TAC1, RUNX1, IGFBP2, CD46
